GO term: phosphoribosylamine-glycine ligase activity
Species: Bos taurus
Database: Gene Ontology annotations
Description: Catalysis of the reaction: 5-phospho-D-ribosylamine + ATP + glycine = N(1)-(5-phospho-D-ribosyl)glycinamide + ADP + 2 H+ + phosphate.
Identifier: GO:0004637
Parent terms: is a ligase activity, forming carbon-nitrogen bonds
Aspect: molecular function
Evidence codes: IBA biological aspect of ancestor; IEA electronic annotation; ISS sequence or structural similarity

Genes annotated directly (1):
- GART (phosphoribosylglycinamide formyltransferase, phosphoribosylglycinamide synthetase, phosphoribosylaminoimidazole synthetase): enables, IEA; ISS; IBA
